# (S)-PPHT hydrochloride

Organism: Homo sapiens
Source: Probes & Drugs

Targets (9):
- CYP1A2 (cytochrome P450 family 1 subfamily A member 2): biochemical pActivity 4.9
- CHRM1 (cholinergic receptor muscarinic 1): biochemical pActivity 5.92
- NFKB1 (nuclear factor kappa B subunit 1): biochemical pActivity 4.65
- TSHR (thyroid stimulating hormone receptor): biochemical pActivity 4.9
- THPO (thrombopoietin): biochemical pActivity 5.4
- CYP2D6 (cytochrome P450 family 2 subfamily D member 6 (gene/pseudogene)): biochemical pActivity 6.3
- CYP3A4 (cytochrome P450 family 3 subfamily A member 4): biochemical pActivity 4.9
- DRD2 (dopamine receptor D2): biochemical pActivity 8.19; cellular pActivity 7.7
- DRD1 (dopamine receptor D1): biochemical pActivity 6.28
